GO0000216 m g1 transition of mitotic cell cycle
Homo sapiens, miEAA, miRWalk GO mature

microRNAs (120):
hsa-let-7a-5p hsa-let-7b-5p hsa-let-7c-5p hsa-let-7e-5p hsa-miR-1-3p hsa-miR-100-5p hsa-miR-101-3p hsa-miR-103a-3p hsa-miR-106b-5p hsa-miR-107 hsa-miR-10a-5p hsa-miR-10b-5p hsa-miR-1180-3p hsa-miR-122-5p hsa-miR-1226-3p hsa-miR-1229-3p hsa-miR-1236-3p hsa-miR-124-3p hsa-miR-125b-5p hsa-miR-1260b hsa-miR-1287-5p hsa-miR-1296-5p hsa-miR-1301-3p hsa-miR-1303 hsa-miR-130b-3p
hsa-miR-132-3p hsa-miR-142-3p hsa-miR-146a-5p hsa-miR-148a-3p hsa-miR-148b-3p hsa-miR-148b-5p hsa-miR-149-5p hsa-miR-151a-3p hsa-miR-155-5p hsa-miR-15a-5p hsa-miR-15b-5p hsa-miR-16-5p hsa-miR-17-5p hsa-miR-181b-5p hsa-miR-183-5p hsa-miR-185-3p hsa-miR-185-5p hsa-miR-186-5p hsa-miR-18a-3p hsa-miR-18a-5p hsa-miR-191-5p hsa-miR-1914-5p hsa-miR-192-5p hsa-miR-193b-3p hsa-miR-196a-5p
hsa-miR-197-3p hsa-miR-19b-3p hsa-miR-200a-3p hsa-miR-20a-5p hsa-miR-214-3p hsa-miR-215-5p hsa-miR-219a-5p hsa-miR-221-3p hsa-miR-222-3p hsa-miR-23a-3p hsa-miR-23b-3p hsa-miR-24-3p hsa-miR-25-3p hsa-miR-26a-5p hsa-miR-26b-5p hsa-miR-296-3p hsa-miR-29c-3p hsa-miR-302d-3p hsa-miR-30a-5p hsa-miR-30b-5p hsa-miR-30c-5p hsa-miR-30e-5p hsa-miR-31-3p hsa-miR-31-5p hsa-miR-320a-3p
hsa-miR-320b hsa-miR-324-3p hsa-miR-324-5p hsa-miR-331-3p hsa-miR-339-5p hsa-miR-342-5p hsa-miR-346 hsa-miR-34a-5p hsa-miR-361-3p hsa-miR-361-5p hsa-miR-375-3p hsa-miR-376a-3p hsa-miR-378a-3p hsa-miR-378a-5p hsa-miR-421 hsa-miR-423-3p hsa-miR-423-5p hsa-miR-425-5p hsa-miR-449a hsa-miR-449b-5p hsa-miR-455-3p hsa-miR-484 hsa-miR-500a-5p hsa-miR-501-3p hsa-miR-501-5p
hsa-miR-503-5p hsa-miR-505-3p hsa-miR-615-3p hsa-miR-7-5p hsa-miR-744-5p hsa-miR-760 hsa-miR-769-3p hsa-miR-769-5p hsa-miR-877-3p hsa-miR-877-5p hsa-miR-885-5p hsa-miR-92a-1-5p hsa-miR-92a-3p hsa-miR-92b-3p hsa-miR-93-3p hsa-miR-93-5p hsa-miR-940 hsa-miR-98-5p hsa-miR-99a-5p hsa-miR-99b-5p
